Adipocytes, Multiple tissues
Homo sapiens, singleCellBase

Papers: Osteogenesis depends on commissioning of a network of stem cell transcription factors that act as repressors of adipogenesis
Tissue: Multiple tissues

Markers, PMID 30833796 (3):
CEBPA PLIN1 PPARG
